# amino acid:sodium symporter activity

Organism: Escherichia coli K-12
Source: Gene Ontology annotations
Aspect: molecular function
Evidence codes: IEA electronic annotation

Enables the transfer of a solute or solutes from one side of a membrane to the other according to the reaction: amino acid(out) + Na+(out) = amino acid(in) + Na+(in).

Genes annotated directly (1):
- yaaJ (putative transporter YaaJ): enables, IEA

Further genes annotated to more specific terms (3):
- gltS (glutamate:sodium symporter)
- putP (proline:Na(+) symporter)
- sstT (serine/threonine:Na(+) symporter)

Identifier: GO:0005283
Synonyms: sodium/excitatory amino acid symporter activity; sodium:amino acid symporter activity
Parent terms: is a amino acid:monoatomic cation symporter activity; is a solute:sodium symporter activity
Child terms with annotated genes: neutral L-amino acid:sodium symporter activity (1); proline:sodium symporter activity (1); glutamate:sodium symporter activity (1)
